Organism: Homo sapiens
Source: Enrichr library DisGeNET
Set type: genes associated with a disease
Resource: https://www.disgenet.org

Genes (112):
ACSL4 ADAM17 ADH1B AKR1A1 ALDH2 ALDH3A2 ANGPT2 AP1S1 AQP5 ARG1 ATP2C1 BLM C9 CD28 CDSN CLEC7A COL1A1 COL2A1 COL9A1 COL9A2 COL9A3 COMP COX7B CRABP2 CSTA
CTLA4 CTSB CXCR3 DDB2 DSG4 EBP EPHB2 ERCC2 ERCC3 ERCC4 ERCC5 FECH FERMT1 FLG GABPA GJA1 GJB2 GJB3 GJB4 GJB6 GSTA1 HCCS HLA-B HLA-DQB1 HLA-DRB1
HPGD ICAM1 IKBKG IKZF1 IL17F IL17RA IL17RC IL1A IL1B IL1RN IL36RN IL4 IL6 KDSR KIT KRT1 KRT10 KRT16 KRT5 KRT83 KRT9 LIG4 LORICRIN MAPK1 MBTPS2
MC1R MEFV MIR18A NDUFB11 NFE2L2 NGFR NLRC4 NLRP3 NOD2 PDGFB PEPD PIGL PKP1 PLCG2 PORCN PSMB8 PTGS2 RBP1 SCN8A SCN9A SERPING1 SLC39A4 SLURP1 STING1 TGM5
TNF TNFRSF1A TNFRSF1B TP53 TRAF3IP2 TRPV3 WNT10A XPA XPC XRCC1 XRCC3 XRCC4

Gene list: Erythema
